Set: Intracranial arteriovenous malformation
Species: Homo sapiens
Database: Enrichr library Rare Diseases AutoRIF ARCHS4 Predictions
Set type: genes associated with a disease
Resource: https://amp.pharm.mssm.edu/geneshot/

Genes (200):
ABCC1 ABCD1 ACO1 ACP2 ACTN1 ADAM9 ADGRA2 ALDH4A1 AMPD3 ANO6 ANXA11 ANXA5 APLP2 ARHGAP31 ARHGEF11 ARHGEF2 ATP13A3 ATRN BCL3 BOK C1QC C1R C1S C4A CAPNS1
CAVIN1 CD151 CD81 CDC42BPB CDC50A CEBPB CHMP4B CHPF2 CLCN7 CLIC4 CLPTM1 COL18A1 COL4A2 CREG1 CRIM1 CRTAP CTSA CTSB CTSD CTSL CTSZ CYB5R3 CYFIP1 DAB2 DRAM1
ECE1 EFEMP2 EHD1 EHD2 EHD4 EMP1 ENG EPAS1 EPHX1 FAM20C FCGRT FLII FNDC3B FOSL2 FURIN GAA GASK1B GLUD1 GNAI2 GNS GRINA GRN GSN H6PD HDLBP
HEG1 HEXB HSPG2 HTRA1 ICAM1 IER3 IGF2R IL13RA1 INF2 ISY1-RAB43 ITGB1 ITGB5 JCAD LAMA4 LAMB1 LAMB2 LAMC1 LAMP1 LASP1 LHFPL2 LMNA LRP1 LRP10 LRRC32 LTBP2
MAN2B1 MAPKAPK2 METRNL MGAT1 MGAT4B MINK1 MMP14 MMP19 MOGS MRC2 MYH9 MYO1C MYO9B NAGLU NDST1 NECTIN2 NFE2L1 NIBAN2 NID1 NINJ1 NOMO1 NOMO2 NUCB1 OGFR P4HB
PALM2AKAP2 PDCD1LG2 PDGFB PFKFB3 PICALM PLAUR PLEKHM2 PLEKHO2 PLOD1 PLXNB2 PLXND1 PNPLA6 PPARD PSAP PXDC1 RAB35 RAB5C RAB7B RNH1 RRAS RRBP1 SBNO2 SDF4 SEC61A1 SELENON
SIRPA SLC12A4 SLC15A3 SLC38A10 SLC39A14 SLC39A7 SLC4A2 SNX33 SNX9 SOCS3 SORBS3 SPHK1 SPSB1 SPTBN1 SQOR SQSTM1 SRC STAB1 STEAP3 STOM SUPT6H SURF4 TAOK2 TBC1D2B TFE3
TGFBR2 TGOLN2 TICAM1 TIMP2 TJP2 TLN1 TMBIM1 TMEM127 TMEM214 TMEM63B TNFRSF1A TNIP1 TNS1 TNS2 TNS3 TOM1 TPCN1 TPM4 TRIP10 TSPAN4 TTYH3 UBTD1 WDR1 ZC3H12A ZDHHC5
